microRNA set: TIPARP
Species: Homo sapiens
Database: miEAA, NPInter mature

microRNAs (36):
- hsa-miR-1276
- hsa-miR-1288-3p
- hsa-miR-1323
- hsa-miR-140-3p
- hsa-miR-19a-3p
- hsa-miR-19b-1-5p
- hsa-miR-20b-3p
- hsa-miR-2113
- hsa-miR-217-5p
- hsa-miR-223-3p
- hsa-miR-3120-3p
- hsa-miR-3149
- hsa-miR-3180-3p
- hsa-miR-3199
- hsa-miR-323a-3p
- hsa-miR-338-3p
- hsa-miR-4295
- hsa-miR-4311
- hsa-miR-4329
- hsa-miR-450b-3p
- hsa-miR-545-3p
- hsa-miR-548a-3p
- hsa-miR-548e-3p
- hsa-miR-548f-3p
- hsa-miR-548g-3p
- hsa-miR-548m
- hsa-miR-548o-3p
- hsa-miR-548x-3p
- hsa-miR-574-3p
- hsa-miR-579-3p
- hsa-miR-583
- hsa-miR-590-3p
- hsa-miR-616-3p
- hsa-miR-634
- hsa-miR-643
- hsa-miR-648
